brain stem glioma
Mus musculus, Rat Genome Database disease ontology annotations

A brain stem cancer that is characterized by mass lesion of the brainstem, associated cranial nerve nuclei and long tracts, has material basis in abnormally proliferating cells, derives from glial cells.

Identifier: DOID:4202
Synonyms: brainstem neuroglial tumor
Parent terms: is a brain glioma; is a high grade glioma; is a brain stem cancer
Child terms with annotated genes: diffuse intrinsic pontine glioma (2)
Evidence codes: IEP expression pattern; ISO sequence orthology

Genes annotated directly (2):
- Pax3 (paired box 3): IEP PMID:25330836
- Pdgfra (platelet derived growth factor receptor, alpha polypeptide): severity, ISO PMID:20197468

Further genes annotated to more specific terms (2):
- Brip1 (BRCA1 interacting protein C-terminal helicase 1)
- Nf1 (neurofibromin 1)
